Organism: Mus musculus
Source: Alliance of Genome Resources curated wild-type expression
Aspect: anatomical structure

Genes expressed here (406):
- Kdelr2: (TS23, RNA in situ) PMID:21267068
- Natd1: (TS23, RNA in situ) PMID:21267068
- Magi1: (TS23, RNA in situ) PMID:21267068
- Ltv1: (TS23, RNA in situ) PMID:21267068
- Mir686: (TS23, RNA in situ) PMID:21267068
- Ppfibp2: (TS23, RNA in situ) PMID:21267068
- Hs3st2: (TS23, RNA in situ) PMID:21267068
- Ccn2: (TS23, RNA in situ) PMID:21267068
- Ccn4: (TS23, RNA in situ) PMID:21267068
- Sdc4: (TS23, RNA in situ) PMID:21267068
- Atp8b2 (ATPase, class I, type 8B, member 2): (TS23, RNA in situ) PMID:21267068
- Runx2: (TS23, RNA in situ) PMID:21267068
- Crlf1: (TS23, RNA in situ) PMID:21267068
- Tspan11: (TS23, RNA in situ) PMID:21267068
- Rab11fip4: (TS23, RNA in situ) PMID:21267068
- Abtb1 (ankyrin repeat and BTB domain containing 1): (TS23, RNA in situ) PMID:21267068
- Lum (lumican): (TS23, RNA in situ) PMID:21267068
- Por (cytochrome p450 oxidoreductase): (TS25, RT-PCR) PMID:10633870
- Mir300: (TS23, RNA in situ) PMID:21267068
- Gaa: (TS23, RNA in situ) PMID:21267068
- Ptch1: (TS23, RNA in situ) PMID:21267068
- Os9: (TS23, RNA in situ) PMID:21267068
- Ren1: (TS23, RNA in situ) PMID:21267068
- Sh3pxd2a: (TS23, RNA in situ) PMID:21267068
- Gm382 (predicted gene 382): (TS23, RNA in situ) PMID:21267068
- Il16 (interleukin 16): (TS23, RNA in situ) PMID:21267068
- Slc38a2: (TS23, RNA in situ) PMID:21267068
- Cux1: (TS23, immunohistochemistry) PMID:1363085
- Matn3: (TS23, RNA in situ) PMID:21267068
- Sppl2a: (TS23, RNA in situ) PMID:21267068
- Tmem59: (TS23, RNA in situ) PMID:21267068
- Ivns1abp: (TS23, RNA in situ) PMID:21267068
- Cfap97d2: (TS23, RNA in situ) PMID:21267068
- Scara3: (TS23, RNA in situ) PMID:21267068
- Herpud1: (TS23, RNA in situ) PMID:21267068
- Pcdhga12: (TS23, RNA in situ) PMID:21267068
- H2-T22: (TS23, RNA in situ) PMID:21267068
- Mmp8: (TS23, RNA in situ) PMID:21267068
- Ibsp: (TS23, RNA in situ) PMID:21267068
- Hck: (TS23, RNA in situ) PMID:21267068
- Rarg: (TS23, RNA in situ) PMID:21267068
- Fasn (fatty acid synthase): (TS23, RNA in situ) PMID:21267068
- Igsf10: (TS23, RNA in situ) PMID:21267068
- Tmem119: (TS23, RNA in situ) PMID:21267068
- Copg1: (TS23, RNA in situ) PMID:21267068
- Ube2j1: (TS23, RNA in situ) PMID:21267068
- Ube2e1: (TS23, RNA in situ) PMID:21267068
- Plcd1: (TS23, RNA in situ) PMID:21267068
- Hs3st3a1 (heparan sulfate (glucosamine) 3-O-sulfotransferase 3A1): (TS23, RNA in situ) PMID:21267068
- Gnb4: (TS23, RNA in situ) PMID:21267068
- Ano3: (TS24, RNA in situ) PMID:18729231
- Tmod3: (TS23, RNA in situ) PMID:21267068
- Kctd10: (TS23, RNA in situ) PMID:21267068
- Pappa2: (TS23, RNA in situ) PMID:21267068
- Slc35b2: (TS23, RNA in situ) PMID:21267068
- Ccpg1: (TS23, RNA in situ) PMID:21267068
- Wscd2: (TS23, RNA in situ) PMID:21267068
- Sdk2: (TS23, RNA in situ) PMID:21267068
- Msrb3: (TS23, RNA in situ) PMID:21267068
- Ide: (TS23, RNA in situ) PMID:21267068
- Scn5a: (TS23, RNA in situ) PMID:21267068
- Ostc: (TS23, RNA in situ) PMID:21267068
- Cebpz: (TS23, RNA in situ) PMID:21267068
- Scd3: (TS23, RNA in situ) PMID:21267068
- Papss2: (TS23, RNA in situ) PMID:21267068
- Shc2: (TS23, RNA in situ) PMID:21267068
- Tgfb1: (TS23, RNA in situ) PMID:21267068
- Txnrd1 (thioredoxin reductase 1): (TS23, RNA in situ) PMID:21267068
- Emp3: (TS23, RNA in situ) PMID:21267068
- Pdia5 (protein disulfide isomerase associated 5): (TS23, RNA in situ) PMID:21267068
- Srpx2: (TS23, RNA in situ) PMID:21267068
- Bcl2a1a: (TS23, RNA in situ) PMID:21267068
- Ca12: (TS23, RNA in situ) PMID:21267068
- Pycr1: (TS23, RNA in situ) PMID:21267068
- Gtf2h5: (TS23, RNA in situ) PMID:21267068
- Flnb (filamin, beta): (TS23, RNA in situ) PMID:21267068
- Apod: (TS23, RNA in situ) PMID:21267068
- Melk: (TS23, RNA in situ) PMID:21267068
- Npnt: (TS23, RNA in situ) PMID:21267068
- Camk1: (TS23, RNA in situ) PMID:21267068
- Slc25a1: (TS23, RNA in situ) PMID:21267068
- Fosl2: (TS23, RNA in situ) PMID:21267068; (TS24, RNA in situ) PMID:7700631; 2 more
- Col19a1: (TS23, RNA in situ) PMID:21267068
- Ldlr (low density lipoprotein receptor): (TS23, RNA in situ) PMID:21267068
- Sema3d: (TS23, RNA in situ) PMID:21267068
- Avpi1: (TS23, RNA in situ) PMID:21267068
- Mst1r: (TS24, RNA in situ) PMID:8545120
- Sgms2: (TS23, RNA in situ) PMID:21267068
- Cfh: (TS23, RNA in situ) PMID:21267068
- Adam12: (TS23, RNA in situ) PMID:21267068
- Slc35b1: (TS23, RNA in situ) PMID:21267068
- Tecr: (TS23, RNA in situ) PMID:21267068
- Marchf2: (TS23, RNA in situ) PMID:21267068
- Ier3ip1: (TS23, RNA in situ) PMID:21267068
- Creb3l1: (TS23, RNA in situ) PMID:21267068
- Phospho1 (phosphatase, orphan 1): (TS23, RNA in situ) PMID:21267068
- Pik3c3: (TS23, RNA in situ) PMID:21267068
- Crygd: (TS23, RNA in situ) PMID:21267068
- Trip10: (TS23, RNA in situ) PMID:21267068
- Spp1: (TS23, RNA in situ) PMID:9286593
- Mmp9: (TS23, RNA in situ) PMID:8563023; (TS23, RNA in situ) PMID:21267068
- Pdlim5: (TS23, RNA in situ) PMID:21267068
- Pigo: (TS23, RNA in situ) PMID:21267068
- Nat10: (TS23, RNA in situ) PMID:21267068
- Tmtc2: (TS23, RNA in situ) PMID:21267068
- Plk4: (TS23, RNA in situ) PMID:21267068
- Aspa: (TS23, RNA in situ) PMID:21267068
- Ndel1: (TS23, RNA in situ) PMID:21267068
- Copb1: (TS23, RNA in situ) PMID:21267068
- Tnfsf4: (TS23, RNA in situ) PMID:21267068
- Golga2: (TS23, RNA in situ) PMID:21267068
- Cul7: (TS23, RNA in situ) PMID:21267068
- Med14 (mediator complex subunit 14): (TS23, RNA in situ) PMID:21267068
- Mospd2: (TS23, RNA in situ) PMID:21267068
- Mia: (TS23, RNA in situ) PMID:21267068
- Loxl3: (TS23, RNA in situ) PMID:21267068
- Rap1gap: (TS23, RNA in situ) PMID:21267068
- Cspg4: (TS23, RNA in situ) PMID:21267068
- Tut7: (TS23, RNA in situ) PMID:21267068
- Aldoart2: (TS23, RNA in situ) PMID:21267068
- Col24a1: (TS23, RNA in situ) PMID:21267068
- Hoxd9: (TS23, RNA in situ) PMID:21267068
- Cab39: (TS23, RNA in situ) PMID:21267068
- Fmod: (TS23, RNA in situ) PMID:21267068
- Mir671: (TS23, RNA in situ) PMID:21267068
- Fat3: (TS23, RNA in situ) PMID:21267068
- P3h1: (TS23, RNA in situ) PMID:21267068
- Acaca: (TS23, RNA in situ) PMID:21267068
- Get1: (TS23, RNA in situ) PMID:21267068
- Dlx3: (TS23, RNA in situ) PMID:21267068
- Wdr43: (TS23, RNA in situ) PMID:21267068
- Lrrc15: (TS23, RNA in situ) PMID:21267068
- Myc: (TS23, RNA in situ) PMID:21267068
- Cd248: (TS23, RNA in situ) PMID:21267068
- Podn: (TS23, RNA in situ) PMID:21267068
- Pcsk6 (proprotein convertase subtilisin/kexin type 6): (TS23, RNA in situ) PMID:21267068
- Naga: (TS23, RNA in situ) PMID:21267068
- Fzd9: (TS23, RNA in situ) PMID:21267068
- Slc30a5: (TS23, RNA in situ) PMID:21267068
- Epb41l2: (TS23, RNA in situ) PMID:21267068
- Ccdc88c: (TS23, RNA in situ) PMID:21267068
- Mmp2: (TS24, RNA in situ) PMID:7669731
- Slc35e1 (solute carrier family 35, member E1): (TS23, RNA in situ) PMID:21267068
- Gucy1a1: (TS23, RNA in situ) PMID:21267068
- Acot6: (TS23, RNA in situ) PMID:21267068
- Col27a1: (TS23, RNA in situ) PMID:21267068
- Ndufa9: (TS23, RNA in situ) PMID:21267068
- Ndn: (TS23, RNA in situ) PMID:21267068
- Sema6a: (TS23, RNA in situ) PMID:21267068
- Col4a6: (TS23, RNA in situ) PMID:21267068
- Adamts1: (TS23, RNA in situ) PMID:21267068
- Tox: (TS23, RNA in situ) PMID:21267068
- Mir34c: (TS23, RNA in situ) PMID:21267068
- Arl11: (TS23, RNA in situ) PMID:21267068
- Fkbp14: (TS23, RNA in situ) PMID:21267068
- Lars1: (TS23, RNA in situ) PMID:21267068
- Dnajc18 (DnaJ heat shock protein family (Hsp40) member C18): (TS23, RNA in situ) PMID:21267068
- Meox2: (TS23, RNA in situ) PMID:21267068
- Btbd3 (BTB domain containing 3): (TS23, RNA in situ) PMID:21267068
- Cds2: (TS25, RNA in situ) PMID:9889000
- Myo19: (TS23, RNA in situ) PMID:21267068
- Slc34a1: (TS23, RNA in situ) PMID:21267068
- Lpar4: (TS23, RNA in situ) PMID:21267068
- Stt3a (STT3, subunit of the oligosaccharyltransferase complex, homolog A (S. cerevisiae)): (TS23, RNA in situ) PMID:21267068
- Crispld1: (TS23, RNA in situ) PMID:21267068
- Sec61a1: (TS23, RNA in situ) PMID:21267068
- Adamts12: (TS23, RNA in situ) PMID:21267068
- Angptl2: (TS23, RNA in situ) PMID:21267068
- Tcam1: (TS23, RNA in situ) PMID:21267068
- Pth1r (parathyroid hormone 1 receptor): (TS23, RNA in situ) PMID:21267068; (TS23, RNA in situ) PMID:7524627
- Mir339: (TS23, RNA in situ) PMID:21267068
- Srprb: (TS23, RNA in situ) PMID:21267068
- Col20a1 (collagen, type XX, alpha 1): (TS23, RNA in situ) PMID:21267068
- Ssr1: (TS23, RNA in situ) PMID:21267068
- Satb2: (TS23, RNA in situ) PMID:21267068
- Chst12 (carbohydrate sulfotransferase 12): (TS23, RNA in situ) PMID:21267068
- Slc8a3: (TS23, RNA in situ) PMID:21267068
- C230057M02Rik: (TS23, RNA in situ) PMID:21267068
- Pfkl: (TS23, RNA in situ) PMID:21267068
- Zfp553: (TS23, RNA in situ) PMID:21267068
- Mir375: (TS23, RNA in situ) PMID:21267068
- Cytl1 (cytokine-like 1): (TS23, RNA in situ) PMID:21267068
- Noa1: (TS23, RNA in situ) PMID:21267068
- Mrpl20: (TS23, RNA in situ) PMID:21267068
- Tmed3: (TS23, RNA in situ) PMID:21267068
- Mybbp1a (MYB binding protein (P160) 1a): (TS23, RNA in situ) PMID:21267068
- Pdxk: (TS23, RNA in situ) PMID:21267068
- Mettl22: (TS23, RNA in situ) PMID:21267068
- Cthrc1: (TS23, RNA in situ) PMID:21267068
- Mir670: (TS23, RNA in situ) PMID:21267068
- Ca8: (TS23, RNA in situ) PMID:21267068
- Matn1: (TS23, RNA in situ) PMID:21267068
- Kdelr3: (TS23, RNA in situ) PMID:21267068
- Anxa1 (annexin A1): (TS23, RNA in situ) PMID:21267068
- Evc2: (TS23, RNA in situ) PMID:19251731
- Mrpl54 (mitochondrial ribosomal protein L54): (TS23, RNA in situ) PMID:21267068
- Cadps2 (Ca2+-dependent activator protein for secretion 2): (TS23, RNA in situ) PMID:21267068
- Eeig1: (TS23, RNA in situ) PMID:21267068
- Aspn: (TS23, RNA in situ) PMID:11152695
- Slc1a5 (solute carrier family 1 (neutral amino acid transporter), member 5): (TS23, RNA in situ) PMID:21267068
- Pakap: (TS23, RNA in situ) PMID:21267068
- Cyp3a11 (cytochrome P450, family 3, subfamily a, polypeptide 11): (TS23, RNA in situ) PMID:21267068
- Slc7a5: (TS23, RNA in situ) PMID:21267068
- Steap3 (STEAP family member 3): (TS23, RNA in situ) PMID:21267068
- Ihh: (TS23, RNA in situ) PMID:21267068
- Igf2r: (TS25, RNA in situ) PMID:1319896
- Mir93: (TS23, RNA in situ) PMID:21267068
- Sod2: (TS23, RNA in situ) PMID:21267068
- Tcf25: (TS23, RNA in situ) PMID:21267068
- Tgfbi: (TS23, RNA in situ) PMID:21267068
- Lyar: (TS23, RNA in situ) PMID:21267068
- Mir770: (TS23, RNA in situ) PMID:21267068
- Col13a1 (collagen, type XIII, alpha 1): (TS23, RNA in situ) PMID:21267068
- Bambi: (TS23, RNA in situ) PMID:21267068
- Smarca4: (TS23, RNA in situ) PMID:21267068
- Unc5d: (TS23, RNA in situ) PMID:21267068
- Stk36: (TS23, RNA in situ) PMID:21267068
- C2cd2l: (TS23, RNA in situ) PMID:21267068
- Col11a1: (TS23, RNA in situ) PMID:21267068
- Creb3: (TS23, RNA in situ) PMID:21267068
- C1qtnf2: (TS23, RNA in situ) PMID:21267068
- Grpel1: (TS23, RNA in situ) PMID:21267068
- Fbln5: (TS23, RNA in situ) PMID:21267068
- Peli2 (pellino 2): (TS23, RNA in situ) PMID:21267068
- Oas1a (2'-5' oligoadenylate synthetase 1A): (TS23, RNA in situ) PMID:21267068
- Tm9sf2 (transmembrane 9 superfamily member 2): (TS23, RNA in situ) PMID:21267068
- Sftpd: (TS23, RNA in situ) PMID:21267068
- Tgm2: (TS23, RNA in situ) PMID:21267068
- Snx5: (TS23, RNA in situ) PMID:21267068
- Sh3pxd2b: (TS26, RNA in situ) PMID:20137777; (TS23, RNA in situ) PMID:21267068
- Hhip: (TS23, RNA in situ) PMID:21267068
- Fry: (TS23, RNA in situ) PMID:21267068
- Mir412 (microRNA 412): (TS23, RNA in situ) PMID:21267068
- Bdh1: (TS23, RNA in situ) PMID:21267068
- Psma1: (TS23, RNA in situ) PMID:21267068
- Vldlr: (TS23, RNA in situ) PMID:21267068
- Frmd8: (TS23, RNA in situ) PMID:21267068
- Tent5a (terminal nucleotidyltransferase 5A): (TS23, RNA in situ) PMID:21267068
- Cgref1: (TS23, RNA in situ) PMID:21267068
- Fkbp9: (TS23, RNA in situ) PMID:21267068
- Gpc4: (TS23, RNA in situ) PMID:21267068
- Map3k5: (TS23, RNA in situ) PMID:21267068
- Wrnip1: (TS23, RNA in situ) PMID:21267068
- Fos (Fos proto-oncogene, AP-1 transcription factor subunit): (TS24, RNA in situ) PMID:7700631
- Brpf3: (TS23, RNA in situ) PMID:21267068
- Fancc: (TS27, RNA in situ) PMID:8789444; (TS23, RNA in situ) PMID:21267068
- Cenps: (TS23, RNA in situ) PMID:21267068
- Zfp469: (TS23, RNA in situ) PMID:21267068
- Rhpn1: (TS23, RNA in situ) PMID:21267068
- Plekhb1: (TS23, RNA in situ) PMID:21267068
- Aqp1: (TS23, RNA in situ) PMID:21267068
- U2af1: (TS23, RNA in situ) PMID:21267068
- Sec23a: (TS23, RNA in situ) PMID:21267068
- Alpl: (TS23, RNA in situ) PMID:21267068
- Gmds: (TS23, RNA in situ) PMID:21267068
- Fam167a (family with sequence similarity 167, member A): (TS23, RNA in situ) PMID:21267068
- Itgb1: (TS23, RNA in situ) PMID:21267068
- Esr1 (estrogen receptor 1 (alpha)): (TS23, immunohistochemistry) PMID:18513276
- Gpx7: (TS23, RNA in situ) PMID:21267068
- Loxl4 (lysyl oxidase-like 4): (TS23, RNA in situ) PMID:21267068
- Gstm5: (TS23, RNA in situ) PMID:21267068
- P3h4: (TS23, RNA in situ) PMID:21267068
- P4ha2: (TS23, RNA in situ) PMID:21267068
- Gxylt2: (TS23, RNA in situ) PMID:21267068
- Nans: (TS23, RNA in situ) PMID:21267068
- Daam2: (TS23, RNA in situ) PMID:21267068
- Fam110d: (TS23, RNA in situ) PMID:21267068
- Rab4b: (TS23, RNA in situ) PMID:21267068
- Ifitm5: (TS23, immunohistochemistry) PMID:18442316
- Carmil1: (TS23, RNA in situ) PMID:21267068
- Idi1: (TS23, RNA in situ) PMID:21267068
- Ptgis (prostaglandin I2 (prostacyclin) synthase): (TS23, RNA in situ) PMID:21267068
- Pfkfb3: (TS23, RNA in situ) PMID:21267068
- Rhbdl2: (TS23, RNA in situ) PMID:21267068
- Metrnl: (TS23, RNA in situ) PMID:21267068
- Clint1: (TS23, RNA in situ) PMID:21267068
- Col5a3: (TS24, immunohistochemistry) PMID:15908193
- Slc44a1: (TS23, RNA in situ) PMID:21267068
- Trps1 (transcriptional repressor GATA binding 1): (TS23, RNA in situ) PMID:21267068
- Inpp5a: (TS23, RNA in situ) PMID:21267068
- Gas6: (TS23, RNA in situ) PMID:21267068
- Pamr1: (TS23, RNA in situ) PMID:21267068
- Epha3: (TS23, RNA in situ) PMID:21267068
- Rcor2: (TS23, RNA in situ) PMID:21267068
- Ank: (TS23, RNA in situ) PMID:12056852
- Me2: (TS23, RNA in situ) PMID:21267068
- Selenos: (TS23, RNA in situ) PMID:21267068
- Smim5: (TS23, RNA in situ) PMID:21267068
- Pard6g: (TS23, RNA in situ) PMID:21267068
- Slc39a14: (TS23, RNA in situ) PMID:21267068
- Thbs1: (TS23, RNA in situ) PMID:21267068
- Fkbp11: (TS23, RNA in situ) PMID:21267068
- Smim14 (small integral membrane protein 14): (TS23, RNA in situ) PMID:21267068
- Mef2c: (TS23, RNA in situ) PMID:21267068
- Slc16a2: (TS23, RNA in situ) PMID:21267068
- Cercam: (TS23, RNA in situ) PMID:21267068
- Dusp1: (TS23, RNA in situ) PMID:21267068
- Pcolce2: (TS23, RNA in situ) PMID:21267068
- Matn4: (TS27, immunohistochemistry) PMID:11279097
- Unc5a: (TS23, RNA in situ) PMID:21267068
- Hpse: (TS23, RNA in situ) PMID:21267068
- Creld2: (TS23, RNA in situ) PMID:21267068
- Enpp2: (TS23, RNA in situ) PMID:21267068
- Rai14 (retinoic acid induced 14): (TS23, RNA in situ) PMID:21267068
- Tmco1: (TS23, RNA in situ) PMID:21267068
- Galnt1: (TS23, RNA in situ) PMID:21267068
- Apba2: (TS23, RNA in situ) PMID:21267068
- Serinc5: (TS23, RNA in situ) PMID:21267068
- Arf4: (TS23, RNA in situ) PMID:21267068
- Sec11c (SEC11 homolog C, signal peptidase complex subunit): (TS23, RNA in situ) PMID:21267068
- Plod1: (TS23, RNA in situ) PMID:21267068
- Cetn3: (TS23, RNA in situ) PMID:21267068
- Pgk1: (TS23, RNA in situ) PMID:21267068
- Cd200: (TS23, RNA in situ) PMID:21267068
- Ribc2: (TS23, RNA in situ) PMID:21267068
- Itga11: (TS23, RNA in situ) PMID:21267068
- Olfml2b: (TS23, RNA in situ) PMID:21267068
- Trpv4: (TS23, RNA in situ) PMID:21267068
- Strap: (TS23, RNA in situ) PMID:21267068
- Btf3: (TS23, RNA in situ) PMID:21267068
- Deaf1: (TS23, RNA in situ) PMID:21267068
- Fam91a1 (family with sequence similarity 91, member A1): (TS23, RNA in situ) PMID:21267068
- Spmip6: (TS23, RNA in situ) PMID:21267068
- Frzb: (TS23, RNA in situ) PMID:21267068
- Gpx3: (TS24, RNA in situ) PMID:9508085
- Dapk2 (death-associated protein kinase 2): (TS23, RNA in situ) PMID:21267068
- Nrk: (TS23, RNA in situ) PMID:21267068
- Sec11a: (TS23, RNA in situ) PMID:21267068
- Slc26a2: (TS23, RNA in situ) PMID:21267068
- Acp5: (TS23, RNA in situ) PMID:21267068
- Atp6v1b1: (TS23, RNA in situ) PMID:21267068
- Col9a1: (TS23, RNA in situ) PMID:21267068
- Slc35e3: (TS23, RNA in situ) PMID:21267068
- Gphr: (TS23, RNA in situ) PMID:21267068
- Sh3glb2 (SH3-domain GRB2-like endophilin B2): (TS23, RNA in situ) PMID:21267068
- Idh1: (TS23, RNA in situ) PMID:21267068
- Fads3: (TS23, RNA in situ) PMID:21267068
- Ubxn10: (TS23, RNA in situ) PMID:21267068
- Mir34b: (TS23, RNA in situ) PMID:21267068
- M6pr: (TS25, RNA in situ) PMID:1319896
- Fgfbp1: (TS24, immunohistochemistry) PMID:11819092
- Nuak1: (TS23, RNA in situ) PMID:21267068
- Wwp2: (TS23, RNA in situ) PMID:21267068
- Smpd3: (TS23, RNA in situ) PMID:21267068
- Col12a1: (TS24, immunohistochemistry) PMID:8334298
- Csrp1: (TS23, RNA in situ) PMID:21267068
- Ltbr: (TS23, RNA in situ) PMID:21267068
- Mlec: (TS23, RNA in situ) PMID:21267068
- Ccn1: (TS23, RNA in situ) PMID:1419914
- Colec12: (TS23, RNA in situ) PMID:21267068
- Panx3: (TS23, RNA in situ) PMID:21267068
- Brme1: (TS23, RNA in situ) PMID:21267068
- Dap: (TS23, RNA in situ) PMID:21267068
- Gem: (TS23, RNA in situ) PMID:21267068
- Akirin1: (TS23, RNA in situ) PMID:21267068
- Mrpl17: (TS23, RNA in situ) PMID:21267068
- Mmp13 (matrix metallopeptidase 13): (TS23, RNA in situ) PMID:7768998; (TS25, immunohistochemistry) PMID:7669731; 1 more
- Bcat1: (TS23, RNA in situ) PMID:21267068
- Ppme1: (TS23, RNA in situ) PMID:21267068
- Prrx2: (TS23, RNA in situ) PMID:21267068
- Jund: (TS24, RNA in situ) PMID:7700631
- Tcp11l2: (TS23, RNA in situ) PMID:21267068
- Col10a1 (collagen, type X, alpha 1): (TS23, RNA in situ) PMID:21267068
- Jak2: (TS23, RNA in situ) PMID:21267068
- Ptgfrn (prostaglandin F2 receptor negative regulator): (TS23, RNA in situ) PMID:21267068
- Gale: (TS23, RNA in situ) PMID:21267068
- Runx1: (TS23, RNA in situ) PMID:21267068
- Sult1c2: (TS23, RNA in situ) PMID:21267068
- Slc2a13: (TS23, RNA in situ) PMID:21267068
- Timp1: (TS25, RNA in situ) PMID:1480037; (TS25, RNA in situ) PMID:2120112; 1 more
- Klf4: (TS23, RNA in situ) PMID:21267068
- Cit: (TS23, RNA in situ) PMID:21267068
- Csn1s2a: (TS23, RNA in situ) PMID:21267068
- Copa: (TS23, RNA in situ) PMID:21267068
- Ttc39c: (TS23, RNA in situ) PMID:21267068
- P3h2: (TS23, RNA in situ) PMID:21267068
- Gli1: (TS23, RNA in situ) PMID:21267068
- Runx3: (TS23, RNA in situ) PMID:21267068
- Plekha2: (TS23, RNA in situ) PMID:21267068
- Faap100: (TS23, RNA in situ) PMID:21267068
- Gpc1: (TS23, RNA in situ) PMID:21267068
- P4ha3: (TS23, RNA in situ) PMID:21267068
- Ak4: (TS23, RNA in situ) PMID:21267068
- Chst15: (TS23, RNA in situ) PMID:21267068
- Fam180a (family with sequence similarity 180, member A): (TS23, RNA in situ) PMID:21267068
- Mxra8: (TS23, RNA in situ) PMID:21267068
- Hip1r (huntingtin interacting protein 1 related): (TS23, RNA in situ) PMID:21267068
- Foxo1: (TS26, knock-in reporter) PMID:21397048
- Klf2: (TS23, RNA in situ) PMID:21267068
- Abhd1: (TS23, RNA in situ) PMID:21267068
- Mir697: (TS23, RNA in situ) PMID:21267068
- Mir484: (TS23, RNA in situ) PMID:21267068
- Ecrg4: (TS23, RNA in situ) PMID:21267068
- Jun: (TS24, RNA in situ) PMID:7700631
- Plod2: (TS23, RNA in situ) PMID:21267068
- Pop5: (TS23, RNA in situ) PMID:21267068
- Evc (EvC ciliary complex subunit 1): (TS23, RNA in situ) PMID:19251731
- Ss18l2: (TS23, RNA in situ) PMID:21267068
- Nr4a1: (TS23, RNA in situ) PMID:21267068
- Tmem97 (transmembrane protein 97): (TS23, RNA in situ) PMID:21267068
- Mapk8ip2: (TS23, RNA in situ) PMID:21267068
- Fgfrl1: (TS23, RNA in situ) PMID:21267068
- Slc16a1: (TS23, RNA in situ) PMID:21267068
- Tnc: (TS23, RNA in situ) PMID:21267068
- Mir540: (TS23, RNA in situ) PMID:21267068
- Bnip3: (TS23, RNA in situ) PMID:21267068

Structure: clavicle
Identifier: EMAPA:18721
Parent terms: is a girdle bone; is a long bone; is a shoulder bone; part of pectoral girdle skeleton
